B cell, Colon
Homo sapiens, CellMarker 2.0

Cell Ontology: CL:0000236
Papers: Intra- and Inter-cellular Rewiring of the Human Colon during Ulcerative Colitis. Cell 2019 (PMID 31348891) | Transcriptome-Wide Association Study for Inflammatory Bowel Disease Reveals Novel Candidate Susceptibility Genes in Specific Colon Subsites and Tissue Categories. Journal of Crohn's & colitis 2021 (PMID 34286847)
Tissue: Colon
Condition: normal

Marker genes (6):
- AICDA (activation induced cytidine deaminase): experiment (PMID 31348891)
- CD19 (CD19 molecule): experiment (PMID 31348891)
- HLA-DOB (major histocompatibility complex, class II, DO beta): experiment (PMID 34286847)
- IGHA1 (immunoglobulin heavy constant alpha 1): experiment (PMID 31348891)
- MZB1 (marginal zone B and B1 cell specific protein): experiment (PMID 31348891)
- SELL (selectin L): experiment (PMID 31348891)
